GO0086002 regulation of cardiac muscle cell action potential involved in contraction
Mus musculus, miEAA, miRWalk GO mature

microRNAs (8):
mmu-miR-149-5p, mmu-miR-15a-5p, mmu-miR-17-5p, mmu-miR-181a-5p, mmu-miR-301b-3p, mmu-miR-324-3p, mmu-miR-425-5p, mmu-miR-9-5p
